# cul4a-ring e3 ubiquitin ligase complex

Organism: Homo sapiens
Source: Harmonizome dataset COMPARTMENTS Text-mining Protein Localization Evidence Scores
Set type: cellular component
Association: protein-cellular component associations from automated text-mining of biomedical literature
Measurement: association by text-mining

A ubiquitin ligase complex in which a cullin from the Cul4A subfamily and a RING domain protein form the catalytic core; substrate specificity is conferred by an adaptor protein. (Gene Ontology, GO_0031464)

Genes (18):
- NAE1 (NEDD8 activating enzyme E1 subunit 1)
- CUL4A (cullin 4A)
- DTL (denticleless E3 ubiquitin protein ligase adapter)
- DDB2 (damage specific DNA binding protein 2)
- DDB1 (damage specific DNA binding protein 1)
- SAMHD1 (SAM and HD domain containing deoxynucleoside triphosphate triphosphohydrolase 1)
- CUL5 (cullin 5)
- RBX1 (ring-box 1)
- XPC (XPC complex subunit, DNA damage recognition and repair factor)
- CDT1 (chromatin licensing and DNA replication factor 1)
- PAFAH1B1 (platelet activating factor acetylhydrolase 1b regulatory subunit 1)
- CDC6 (cell division cycle 6)
- DCAF1 (DDB1 and CUL4 associated factor 1)
- APOBEC3G (apolipoprotein B mRNA editing enzyme catalytic subunit 3G)
- DCX (doublecortin)
- CDK1 (cyclin dependent kinase 1)
- PRKN (parkin RBR E3 ubiquitin protein ligase)
- TUBA1A (tubulin alpha 1a)
